Organism: Mus musculus
Source: Enrichr library miRTarBase 2017
Set type: experimentally supported targets of a microRNA
Resource: http://mirtarbase.mbc.nctu.edu.tw/

Genes (15):
- Cd28 (CD28 antigen)
- Clns1a (chloride channel, nucleotide-sensitive, 1A)
- Grik3 (glutamate receptor, ionotropic, kainate 3)
- Hcrtr2 (hypocretin (orexin) receptor 2)
- Luc7l2 (LUC7-like 2 (S. cerevisiae))
- Metap2 (methionine aminopeptidase 2)
- Nedd4l (neural precursor cell expressed, developmentally down-regulated gene 4-like)
- Nr5a2 (nuclear receptor subfamily 5, group A, member 2)
- Ptgr2 (prostaglandin reductase 2)
- Ptp4a3 (protein tyrosine phosphatase 4a3)
- Slc35e1 (solute carrier family 35, member E1)
- Tacc2 (transforming, acidic coiled-coil containing protein 2)
- Tbc1d2b (TBC1 domain family, member 2B)
- Tspan13 (tetraspanin 13)
- ZNF546

Gene list: mmu-miR-3969
